Organism: Caenorhabditis elegans
Source: WormBase anatomy annotations

Genes expressed here (11):
- cln-3.1 (Battenin): WBPaper00027030
- elt-2 (Transcription factor elt-2): WBPaper00003129
- F53H8.3 (Major facilitator superfamily (MFS) profile domain-containing protein): WBPaper00005281
- ges-1 (Gut esterase 1): WBPaper00040986
- hcp-3 (Histone H3-like centromeric protein hcp-3): uncertain, WBPaper00005281
- nhr-79 (Nuclear hormone receptor family member nhr-79;Nuclear receptor domain-containing protein): WBPaper00005281
- odd-1 (Protein odd-skipped-related 1)
- pal-1 (Homeobox protein pal-1): WBPaper00040986
- R144.3 (C2H2-type domain-containing protein): WBPaper00040986
- rpl-5 (Large ribosomal subunit protein uL18): WBPaper00005281
- srh-2 (G protein-coupled receptor;Serpentine Receptor, class H): WBPaper00002197

Structure: int7L
Intestinal cell
Identifier: WBbt:0004349
Parent terms: is a intestinal cell
